# PC(18:4(6Z,9Z,12Z,15Z)/18:1(9Z))

Organism: Homo sapiens
Source: Harmonizome dataset HMDB Metabolites of Enzymes
Set type: metabolite
Association: protein-metabolite associations by manual literature curation
Measurement: association by literature curation

Genes (77):
ATP10A, ATP8B1, PITPNA, PLD4, PLA2G4E, PLA2G4D, CHPT1, PLA2G10, CEPT1, ATP10D, SCGB1A1, PTDSS1, ATP8A1, PLD2, PLSCR1, PCYT1A, ATP11A, PLA2G15, PITPNM2, PEBP4, PLSCR2, ARFGAP1, PLA2G2A, PLA2G4F, PLA2G4C,
LPCAT1, PLD6, ATP8B2, PLA2G6, ATP11B, PLA2G12B, ABCB4, LYPLA1, CHKA, APOA5, PITPNM3, ATP10B, PLSCR4, ATP11C, LYPLA2, PLA2G1B, PLA2G3, PLA2G5, PITPNB, PNPLA6, PCYT1B, PLA2G12A, PLB1, ATP8A2, PITPNM1,
ATP8B4, PLA2G2D, PLCD3, BDH1, PEMT, LRAT, MOGAT2, PLA2G4B, CLC, PLSCR3, LCAT, LPCAT2, SGMS2, PLSCR5, SGMS1, PCTP, PLA2G4A, ATP9A, LPCAT3, PLTP, PLD3, PLD1, PLA2G2C, PLA2G2F, ATP8B3,
PEBP1, PLA2G2E

Link: http://www.hmdb.ca/metabolites/HMDB08236
